Organism: Mus musculus
Source: Gene Ontology annotations
Aspect: molecular function
Evidence codes: IEA electronic annotation; ISO sequence orthology; ISS sequence or structural similarity

Genes annotated directly (1):
- Atp13a3 (ATPase type 13A3): enables, IEA; ISS; ISO

Genes annotated directly: enables, IEA (4):
Atp13a2, Atp13a4, Atp13a1, Atp13a5

Further genes annotated to more specific terms (29):
- Anxa5 (annexin A5)
- Atp12a (ATPase, H+/K+ transporting, nongastric, alpha polypeptide)
- Atp1a1 (ATPase, Na+/K+ transporting, alpha 1 polypeptide)
- Atp1a2 (ATPase, Na+/K+ transporting, alpha 2 polypeptide)
- Atp1a3 (ATPase, Na+/K+ transporting, alpha 3 polypeptide)
- Atp1a4 (ATPase, Na+/K+ transporting, alpha 4 polypeptide)
- Atp1b1 (ATPase, Na+/K+ transporting, beta 1 polypeptide)
- Atp1b2 (ATPase, Na+/K+ transporting, beta 2 polypeptide)
- Atp1b3 (ATPase, Na+/K+ transporting, beta 3 polypeptide)
- Atp2a1 (ATPase, Ca++ transporting, cardiac muscle, fast twitch 1)
- Atp2a2 (ATPase, Ca++ transporting, cardiac muscle, slow twitch 2)
- Atp2a3 (ATPase, Ca++ transporting, ubiquitous)
- Atp2b1 (ATPase, Ca++ transporting, plasma membrane 1)
- Atp2b2 (ATPase, Ca++ transporting, plasma membrane 2)
- Atp2b3 (ATPase, Ca++ transporting, plasma membrane 3)
- Atp2b4 (ATPase, Ca++ transporting, plasma membrane 4)
- Atp2c1 (ATPase, Ca++-sequestering)
- Atp2c2 (ATPase, Ca++ transporting, type 2C, member 2)
- Atp4a (ATPase, H+/K+ exchanging, gastric, alpha polypeptide)
- Atp4b (ATPase, H+/K+ exchanging, beta polypeptide)
- Atp5f1e (ATP synthase F1 subunit epsilon)
- Atp5mg (ATP synthase membrane subunit g)
- Atp6v0a4 (ATPase, H+ transporting, lysosomal V0 subunit A4)
- Atp6v0b (ATPase, H+ transporting, lysosomal V0 subunit B)
- Atp6v0c (ATPase, H+ transporting, lysosomal V0 subunit C)
- Atp7a (ATPase, copper transporting, alpha polypeptide)
- Atp7b (ATPase, copper transporting, beta polypeptide)
- Cpox (coproporphyrinogen oxidase)
- Tmem94 (transmembrane protein 94)

GO term: P-type transmembrane transporter activity
Primary active transporter that auto-phosphorylates (hence P) at a key conserved aspartate residue, generating a conformational change that allows transport of the substrate. Hydrolysis of the phosphorylated Asp residue, catalyzed by the actuator (A) domain, results in another state with occluded substrates. Upon dissociation of Mg2+ and Pi, the enzyme reverts to the initial state, in which the counter-transported substrate is released into the cytosol.
Identifier: GO:0140358
Synonyms: E1-E2 ATPase; P-type ATPase
Parent terms: is a ATPase-coupled transmembrane transporter activity
Child terms with annotated genes: P-type ion transporter activity (33)
